response to nicotine
Xenopus tropicalis, Gene Ontology annotations

Any process that results in a change in state or activity of a cell or an organism (in terms of movement, secretion, enzyme production, gene expression, etc.) as a result of a nicotine stimulus.

Identifier: GO:0035094
Parent terms: is a response to chemical
Aspect: biological process
Evidence codes: IBA biological aspect of ancestor

Genes annotated directly: involved in, IBA (6):
- chrna1 (cholinergic receptor, nicotinic alpha 1)
- chrna4 (cholinergic receptor, nicotinic alpha 4)
- chrna5 (cholinergic receptor nicotinic alpha 5 subunit)
- chrna6 (cholinergic receptor, nicotinic alpha 6)
- chrnb3 (cholinergic receptor, nicotinic beta 3)
- LOC101732933
